Organism: Homo sapiens
Source: GeneSigDB
Tissue: Breast
Study organism: Human
Platform: Custom cDNA Array
Source paper: PMID 15300801, Table21

Genes (48):
AC093799.1, CALM1, KARS1, COPB1, KIAA1217, PSEN1, PLS3, MTPN, HNMT, CD59, CLDN7, SULF2, VIRMA, ME1, TXNDC9, XRN2, RHEB, COL6A2, CLTC, PREB, PFN1, GALNS, PSMD1, LRRC37B, NDUFB8,
AAK1, TALDO1, EIF5B, NPC2, SEMA4D, MRPL27, TMEM186, NONO, APP, MTHFD2, PABIR2, YBX1, CDH3, HK2, GGA2, PLEC, DHCR24, ALKBH5, MYRF, TBCE, LAPTM5, CMC2, SPRED2

Signature: Breast_Nagai04_52genes_ERneg
Table II. List of the Transcripts with Significantly Higher Expression in ER-/PR- Primary Breast Tumors
